Organism: Canis lupus familiaris
Source: Gene Ontology annotations
Aspect: cellular component
Evidence codes: IBA biological aspect of ancestor; IEA electronic annotation

Genes annotated directly: part of, IEA; IBA (4):
GTF2H1, GTF2H3, GTF2H4, GTF2H5

Genes annotated directly: part of, IEA (4):
- CCNH (cyclin H)
- CDK7 (cyclin dependent kinase 7)
- LOC478089
- MNAT1 (MNAT1 component of CDK activating kinase)

GO term: transcription factor TFIIH core complex
The 7 subunit core of TFIIH that is a part of either the general transcription factor holo-TFIIH or the nucleotide-excision repair factor 3 complex. In S. cerevisiae/humans the complex is composed of: Ssl2/XPB, Tfb1/p62, Tfb2/p52, Ssl1/p44, Tfb4/p34, Tfb5/p8 and Rad3/XPD.
Identifier: GO:0000439
Synonyms: core TFIIH complex; SSL2-core TFIIH complex
Parent terms: is a RNA polymerase II transcription regulator complex
Child terms with annotated genes: core TFIIH complex portion of holo TFIIH complex (3)
